Organism: Homo sapiens
Source: DIANA-TarBase v9 (part 1 of 3)

Targets supported by CLASH (1):
- DHFR (dihydrofolate reductase)

Targets supported by CLASH, Chimeric fragments, HITS-CLIP, PAR-CLIP (1):
- HSP90AB1 (heat shock protein 90 alpha family class B member 1)

Targets supported by CLASH, HITS-CLIP (2):
- PPP1CB (protein phosphatase 1 catalytic subunit beta)
- PPT1 (palmitoyl-protein thioesterase 1)

Targets supported by CLASH, HITS-CLIP, PAR-CLIP (3):
KMT2C CHEK1 EEF1A1

Targets supported by CLASH, HITS-CLIP, qCLASH (2):
- COIL (coilin)
- DENR (density regulated re-initiation and release factor)

Targets supported by CLASH, PAR-CLIP (4):
- IFNGR2 (interferon gamma receptor 2)
- PPIL2 (peptidylprolyl isomerase like 2)
- B4GALT1 (beta-1,4-galactosyltransferase 1)
- ZNF217 (zinc finger protein 217)

Targets supported by Chimeric fragments (4):
- BEND4 (BEN domain containing 4)
- MARCHF9 (membrane associated ring-CH-type finger 9)
- S1PR1 (sphingosine-1-phosphate receptor 1)
- SNRK (SNF related kinase)

Targets supported by Chimeric fragments, HITS-CLIP (8):
- DDX17 (DEAD-box helicase 17)
- ELK3 (ETS transcription factor ELK3)
- ERCC4 (ERCC excision repair 4, endonuclease catalytic subunit)
- FAM171B (family with sequence similarity 171 member B)
- FAT3 (FAT atypical cadherin 3)
- NOB1 (NIN1 (RPN12) binding protein 1 homolog)
- ORC2 (origin recognition complex subunit 2)
- UNKL (unk like zinc finger)

Targets supported by Chimeric fragments, HITS-CLIP, PAR-CLIP (46):
ADIPOR1, ANKIB1, BCL9, CAB39, CDC27, CNOT1, CUL2, DHX33, DOT1L, ENPP4, FLCN, FOXP1, GATAD2A, GNA12, GPR63, IVNS1ABP, KIF18B, KIF22, KIF5B, KLHL15, MMS19, MTHFD2, NAPG, PAICS, PAQR3,
PDE12, PDIA6, PNISR, POLR2D, PPP2CA, PPP2R2A, PRR14L, RBBP6, RFK, RPS14, SALL1, SCYL1, SHOC2, SLC16A1, TGOLN2, TMED8, TMEM100, TRIAP1, USP42, ZFHX4, ZNF367

Targets supported by Chimeric fragments, HITS-CLIP, PAR-CLIP, qCLASH (18):
FAM120A, HIPK2, DNAJA1, VEGFA, PPME1, NUFIP2, CCNT2, ZNF275, CCNE1, ZNF622, SP1, PTBP1, H1-2, UHMK1, VKORC1L1, FZD6, UBN2, SPRED1

Targets supported by Chimeric fragments, HITS-CLIP, qCLASH (1):
PSAT1

Targets supported by Chimeric fragments, PAR-CLIP (3):
ZBED5, RPL27A, GCC1

Targets supported by HITS-CLIP (4758):
FERMT1, SLC4A10, ATL1, TSPYL4, C8orf44-SGK3, DARS1, TUBGCP3, SPECC1L-ADORA2A, LYPD1, LRRC42, VSTM2B, C3orf52, SARS1, NSG1, LRRTM1, BTBD1, HNRNPM, GNL2, ASPDH, CDK20, SLC32A1, ELMOD1, EIF4B, GLCCI1, MFSD1,
EML1, TTC19, MAN2A1, GET1-SH3BGR, TAF9B, ENSG00000289690, ABHD6, GFRA1, CTR9, TSC2, ANKRD1, ZIC2, PRKCG, PCDHA13, SQOR, DDX21, KCNG3, SVIL, ILRUN, FOXN3, ZEB2, ENSG00000262304, SLC25A43, CDC20, ENSG00000259522,
MSANTD3, CORO1A, CCDC92, IDH2, SNX13, CDH8, GLCE, ADAT1, ENSG00000258674, NOCT, KANK2, CACNG4, RPGRIP1, ESRP1, ZNF469, RAB40A, MTX1, CTBP2, KLHL12, TAC3, PJA2, ZNF766, B3GAT1, SNX19, KIF26B,
GNG4, R3HDM1, ANK2, DNAH1, CBFA2T2, PCDH8, CAMK2A, ATP10D, F11R, IGF2, UBE2S, SPG21, GPR45, BOD1L1, ENSG00000283782, POU2AF3, HCLS1, CNOT7, CSF3, PELI2, CIBAR1, SERBP1, GDAP2, MAD2L1BP, RNF214,
IGFBP7, NRTN, FAM20A, TENT4B, PSMC6, PLEKHG2, GTF3C3, SPAG9, ETF1, ELOVL7, SORCS3, THSD8, ZFP91-CNTF, ERCC6L, PDGFB, PRKG1, NIPAL3, ORM1, MLC1, UBE2L3, USP54, TMEM131, IRF2, ZHX3, NHLRC3,
HIRA, CLN3, NLE1, ZFYVE27, CAPN3, EXOSC9, PTX3, RPS10-NUDT3, RAP2B, TDP1, EIPR1, PCDHGC3, GALNT6, ADCY2, ASAH1, DDHD1, DDX31, MAP10, MSRB2, PTGER3, HOXC5, MYO9A, ASXL3, SLC25A6, MRPS30,
FOXO4, MACO1, ASCC2, TTLL11, KDM6A, MAP3K10, AGFG2, ZFP28, ENSG00000256500, BTF3L4, KDM4B, OXR1, ANAPC4, ENSG00000283189, ASTN1, PRDX2, STX16-NPEPL1, PHF1, GRB10, A2M, CD63, LSM4, EDN1, MMUT, AFAP1,
PDE5A, TF, SEC14L4, GPHN, GPRIN2, PHTF2, SIRT1, CFL2, LZTFL1, ENTREP1, VAMP7, SLC5A1, CARD19, SLC12A8, SMIM17, AGT, COL7A1, BCAS2, LUC7L, GDAP1, DTX3, B3GALNT1, TMEM67, F5, SASH1,
FBXO32, PDGFRB, ZBED3, SHANK1, KCNJ4, SRPK2, PDGFC, NEIL3, TMEM192, PIP4K2A, MTHFD2L, PGBD4, PCNX4, S100PBP, SHCBP1, TMEM263, NOAZFP, AFG2A, BMPER, KIF3A, UBA5, ENSG00000285245, ENSG00000269026, H2BC7, SMNDC1,
GSS, CELF4, CPEB3, TMEM158, COL16A1, PHF24, ARMC9, IL25, GALK1, DEK, PCDHA7, DGKI, DLGAP2, SLC13A5, UBLCP1, TPD52L2, UBE2Q2, C1orf74, VAMP1, XXYLT1, TMEM276-ZFTRAF1, ADAMTS4, GLT1D1, TARS1, RPN2,
RAP1GDS1, ZC3H14, ST6GALNAC2, PSMB4, TTN, R3HDM2, PRDM6, MRPS7, POTEF, ABHD3, UQCR10, PLCD4, AGK, SPTBN4, SHISA3, NOTCH4, COL2A1, CSF1R, SNRPN, PMPCA, RNF146, SLC35E3, PRR5, SLC27A3, MYO6,
CNFN, FCHO2, PGAP1, ERAL1, TANK, GAREM1, METTL1, PARP2, GLMP, NAGS, ANO3, RUFY2, SFI1, CCL26, ZBTB2, MED24, SMPD3, ZNF34, HDAC5, P3H3, PYCR3, LARS2, CYP51A1, CLPTM1, SRSF10,
ZKSCAN8, HSPD1, RABEP1, CLIP3, CYB5R3, IPO5, PCOLCE, CLDN5, PHKB, SEMA5B, ZNF284, GRIA4, CERS4, XKR4, LRRC32, NR3C2, LRFN5, WWC3, DYNC1I1, MSTO1, GOLM1, RUSF1, NCAPG, DDX60L, ITFG1,
SLC16A6, POLD2, TAS2R4, NPNT, KANK3, STMN2, H2AJ, STAT5B, NSUN2, PRR18, BYSL, PTPRD, DDX11, AFP, SPIDR, WDR5B, PMF1-BGLAP, MAPK8IP2, C6orf89, TMTC1, GLT8D2, PSMA6, ANKRD39, ENSG00000287856, POU6F2,
BTN2A2, HMBOX1, DLL4, SCN2A, ORMDL2, MAN2B1, APC2, LHX6, HOXC11, PDGFRL, PTK6, RAB39A, TATDN3, MAOA, LHPP, DLGAP5, CNOT2, PCDHGB4, RAPGEF6, MED8, ST8SIA6, PCYOX1, DGCR6, CNPY2, SLC6A12,
RBM8A, SLC4A11, CDKL2, PPP1R13B, LGR4, SIGLEC10, ELAPOR1, PAXIP1, HNRNPAB, MAU2, TIMMDC1, FSCN1, ENSG00000267228, NPPA, AP4E1, NFASC, SMOC1, TRA2A, PLPPR2, GNPNAT1, P2RX5-TAX1BP3, FAHD1, ENSG00000285779, HEBP2, TMC7,
FRK, MIER2, FAM241B, PDE7A, METTL25, SRXN1, BTN3A2, RASGRP3, ME3, PCDHGC4, ACAD10, PELI3, ANXA6, PCDHGA11, DCP1A, CREG2, VPS50, GPAT2, PTPRN2, CLN8, B3GAT2, SLC43A3, GPHRA, KBTBD8, AMIGO3,
H2BC18, MPL, MAP7D2, RASGRF2, CLTA, MRPL17, RALGAPA1, CCL2, ADGRB2, DIRAS3, STYXL2, CTNNA3, IFIT1, NUAK1, AAK1, RECQL, MTR, CDK11B, ENSG00000274944, ARPP19, TMEM207, FAAP24, LIG3, CDC42SE1, SVEP1,
DNMT3A, APPL1, PRPF40A, HERC3, LRRK2, WDR7, SLC66A3, MBTPS1, RELL1, JUNB, ABHD16A, TBC1D4, SPARCL1, RBM15, ENHO, HLA-E, WDR1, DNAJC1, ACTR8, DTD1, MRPL43, MARK3, ENSG00000284969, USP9Y, PARPBP,
CELA3A, TYRO3, RBM23, CARS1, SH3GL2, THAP1, DGKD, GJA5, ENSG00000283761, MX1, ZNF253, SLITRK3, NUDT16, PTER, MPP3, SMIM30, OGA, MINDY2, CCSAP, HPSE, MAVS, B3GNT8, RBP4, PGAP4, GOLPH3L,
ZNF532, SERPINC1, NRM, PLXNC1, MORF4L1, B3GNT7, ZCCHC8, RAB40B, KCTD21, RHOJ, ENSG00000261582, ENSG00000284773, FAABTP, MYCBP, RHOT2, FBXO40, TMC8, RRAD, MAGED4B, SPECC1, RBM46, MRC2, UBE2T, HSD17B11, DYNC1LI1,
PDXDC1, LRRC4B, ADCY9, VPS41, PLAUR, CPA1, MGAT5, ELMO1, KDM7A, ABRACL, NOTCH2NLC, CR1L, MMP28, ERI2, SYNJ2BP, TMEM271, RASSF2, SERPINE1, SULT4A1, HGFAC, EXOSC4, PDCD7, CKMT1A, IARS2, SLC52A1,
ERBB3, DPY19L3, TRIM24, DEPDC7, TMEM50A, CEBPB, ALDH3B2, NCOA4, C15orf61, EBF4, POLR3B, DCLK1, RWDD1, AMOT, RBM38, GNAO1, OLFML2A, TPP2, SACM1L, FAM32A, CREM, GPATCH1, SMARCE1, ENSG00000269590, CRB1,
MICU2, FAM171A1, MAPRE3, MEX3B, PCCB, ARB2A, SORBS3, ST6GALNAC5, OLIG1, SPTSSA, DLG1, ABLIM3, QPRT, ETV1, ZBTB42, CHAF1B, FAM234B, ARHGAP18, ZBTB8A, SEPTIN6, SMC4, ALG6, ADCYAP1R1, UCHL1, RHBDL3,
ZNF667, RAD51AP1, FBXL14, HIBCH, ARL6IP5, POLR2C, EGR4, HS3ST5, PGR, LHFPL4, ARHGAP1, DPP10, CENPU, UTP14C, CPLANE1, SETMAR, ATF3, ZNF644, BLOC1S4, GAL3ST3, LONP2, SELENOT, HIPK3, P4HTM, ABCB8,
MYO1F, GTF2F1, UBE3B, UBE2E1, CFLAR, DGKB, ENSG00000281593, ROBO4, SERPINA1, PCDHGA7, ARAP3, GALR1, TOMM22, BCL2L13, FLII, LRP2, TUT7, ITGB1BP1, MPST, CDH11, GLUD2, PGM2, RCAN2, TRAF3IP2, MED12L,
MAP3K6, DEPDC5, BTG3, FGF20, ZNF451, EGLN1, PAPSS1, CNTNAP1, NRARP, NECTIN4, LRRC4, ERMARD, CPSF1, POLR2M, CYB5R1, PTOV1, TMEM164, CFAP47, ALG13, MTIF2, GPSM2, GAB1, SERPINB6, NPTN, G6PD,
ABCF2-H2BK1, ATG12, ENSG00000288674, INMT-MINDY4, NOP58, ASAP3, DERA, ENSG00000266086, ALKBH4, APOLD1, GEMIN8, CHRM5, CATSPERT, TMEM256, ARHGEF10L, SEC62, MAMDC2, TTC3, ZBTB26, ADGRB3, USB1, UBR2, TUSC1, ENSG00000284776, SUMF2,
ANKH, NLRP2, ACSS1, SCHIP1, GPR3, TRPC3, PITHD1, SAMHD1, DNAJB1, SLFN12L, VPS13B, GLYR1, KBTBD7, HAUS4, IKBKG, CENPB, STRN4, SFXN5, PDSS2, SAP130, TAF12, ARHGEF1, CADM2, PPP1R7, CHRNA5,
CD99L2, FOXO1, PTPRT, EPCAM, FBXL5, ADH1B, SAMD4A, LRRC49, ARMC2, H2AC12, TBC1D17, CKMT1B, RAB4B-EGLN2, CDIN1, NRCAM, PDGFRA, FGD6, LOC128706666, SLC2A12, RPL21, PCM1, CENPL, ZFPL1, OSCAR, ENSG00000272916,
SLC68A1, PTP4A1, DUSP10, NCAPG2, NSUN7, TLK2, TTC23, IFRD1, ROCK1, MSH2, TRIM2, MIA-RAB4B, FRRS1L, TALDO1, LRFN2, XRCC1, PPP4R3A, IFT80, LPAR5, DNAH2, B3GALT1, FXYD6, PGM1, RBM12B, FUZ,
TRIM37, LMCD1, MRPL10, SLC24A2, ENSG00000269711, MBTD1, PRPS2, RNF26, MSH5, CD84, C3orf70, EMP1, DBT, ZNF662, ENSG00000264058, H2AC16, PYCARD, ENSG00000257390, SCG2, MOB3C, ABCB9, MYH3, NEDD4L, COA5, MTRFR,
ZZZ3, CDKN2D, WIPF1, ENSG00000288520, ERBB4, KRT10, XKR7, SELENON, NXT1, BPHL, ENSG00000258539, SEMA4F, ENSG00000285304, ELN, CACNB4, GTF3C1, TADA2A, BCL2L12, CNTF, TRABD2B, FER1L6, UBXN11, POTEJ, BROX, ILF2,
EPS8, DMXL1, DDX60, PSD2, ENSG00000286165, TMEM121B, NRXN1, LIPA, FAM131B, RPH3AL, UBE2V1, GPR12, ENSG00000262526, IGF2BP1, GIGYF2, THOC1, RAB11FIP3, ENSG00000285283, PCNA, GDF1, MSX2, NCAM1, SLC5A10, USP19, MISO1,
SCN3A, MYO16, FXR1, MAMSTR, NUP155, HS3ST3B1, CDC16, ACTR10, SIDT1, GADD45G, NOC3L, MAP2K7, FRZB, ADHFE1, LOX, PLA2G12A, COL20A1, MBOAT1, RHOV, DCAF11, PYGL, COLEC12, MAP3K3, USP33, LRCH1,
MEGF11, CHST10, BCO2, PAIP1, TUT4, SLC33A2, ENSG00000259529, ZNF264, ENSG00000287694, ITGB8, SMARCD3, UCP2, FAIM2, MMGT1, TMEM129, NELL2, SRBD1, GPR157, GPR85, LYPD5, ADGRB1, ZFYVE1, RASA3, CENPW, ERO1B,
RAPGEF4, RAB29, WNK3, DGAT1, TAS1R3, SIRT2, HOXD1, DTNA, UNC80, B3GALT2, CCSER1, REV1, PLK3, AMN1, RGS19, COL4A2, CAPN5, FHL1, WARS2, PRDX5, NMT2, MFRP, CHRDL1, MTMR9, ZNF430,
GPATCH2L, RDH13, PLP1, CNNM4, SPAG7, TSPAN12, SCRN3, APPBP2, TMEM170B, ZBTB25, DPYSL3, TMEM8B, ZDHHC2, TFR2, PLPPR3, RSC1A1, UBE3A, NKD1, WIPI1, COMMD2, ENSG00000203546, ARPP21, FLRT3, PCDHB13, RMND5A,
CSRP3, PCDHB9, EPB41L4A, GK5, ECEL1, TRH, TRMT61A, KIF4A, WNT5B, CDK5RAP2, PCLO, SLC6A17, SCN8A, GRK4, KCTD8, ZNF771, CHST15, ENSG00000289694, GRM8, LGI1, AP1S2, USP35, UTP3, MUL1, CCDC92B,
PHF2, PLCB1, KCNJ12, NAIF1, IP6K2, SERAC1, RARA, ENSG00000269403, TATDN2, PTPRM, APOL6, PCDHA2, FLT1, DOCK7, C14orf119, HBEGF, ENSG00000250264, PCDH19, TNFRSF21, ALAD, FRY, SEPTIN5, MPC1, ENSG00000285791, ACBD7,
FKBP14, SLC35E1, ELAVL2, XIRP2, HDHD5, TAFAZZIN, UBE2NL, ZFAT, GLE1, CMPK1, DNAJC15, PCDHA4, MRPL38, ZNHIT2, ALG8, TTC21B, MYO15B, SRP68, TRMT2B, THSD7A, CEP41, IFITM3, ATP5PB, LDAF1, MANSC1,
CLCN4, ENSG00000284952, APEX1, MAPK8IP3, PHF6, KIF18A, ARHGEF4, SMIM22, METAP1, TET2, PXYLP1, BRWD3, FAAP100, PDCD10, TBC1D9, NALF2, DNM3, LACTB, TBC1D13, DET1, SYNGR1, APBA2, ZMYM1, MFSD8, TMED9,
C6orf120, NDUFB9, ZNF846, PNRC2, CDSN, MAP2, DUSP15, SRR, ENSG00000255508, PLAAT3, SPOCD1, RBM20, HACD2, CD79B, ADAM9, ENSG00000255330, PNPO, CACNA2D1, ZNF442, ESPN, SH3BP1, NCAM2, ARVCF, RFX5, MYSM1,
NOS2, SNAP91, CFP, UBE2E2, HMGB3, ABHD10, RIT2, CDH20, CELF3, JAK2, YIF1A, PSD3, BRPF1, PPP4R2, REG3A, MEF2B, AAAS, TBC1D10A, HIVEP2, DNAJC22, HIC2, MRAS, OSBPL6, ENSG00000289517, CYB561A3,
ENSG00000283765, KLHDC4, APOOL, GPC2, PEX13, KAT7, SDHAF4, PCDHA8, CCKBR, NOVA2, LYN, ZNF276, MARK1, HCN1, THSD1, PEX1, EPHA6, SYNDIG1, H4C8, MMAA, CACYBP, COX17, MRPS18B, PPM1F, ZFP41,
LAMTOR4, PTP4A2, C6orf136, SLC1A2, TOR1A, LYRM7, RFX4, SMAD4, ZNF331, PDHA1, PACS2, MID1IP1, JAG1, TBC1D7, GPR161, KLF4, TMOD1, ENSG00000254553, ASB5, CYP4V2, NCOA7, H4C16, SENP7, DISP2, DLG2,
MOAP1, CACNG8, SPRYD4, MATR3, CCDC186, ODF2L, NMI, TAT, SMIM3, TAF13, ATG4C, KCNJ8, PEDS1, ACOT13, TMEM39A, SEPSECS, DRD1, SERPINE2, RICTOR, CALHM1, DPP4, SLCO1C1, WNT3A, H3C8, KCNAB1,
TMEM106C, KCTD12, ZNF568, DNAJC12, CLEC14A, BCL6, MAGED4, SPAG16, MAPK8IP1, ABCG4, CRBN, SCAPER, PSMA5, PSMD11, TMEM276, CINP, FGF1, MAP4K2, RNASEH1, SLC22A17, CNTNAP5, MEST, KCNH5, ITGB5, TMEM47,
HNRNPF, GALNT17, CFAP410, ZNF606, OTULINL, LRFN1, TRHDE, VRK1, DOCK4, PLA2G4C, ZNF655, EYA3, HMGN4, PEG3, RNF8, ENSG00000264187, OVOL1, ECM1, CTSF, SIL1, BRINP3, PIGY, ADAM19, DNAJA4, CABLES2,
SIAE, PDIA2, SCIN, SHMT1, TENT2, MCM6, LOC128092252, HS6ST2, LYSMD2, PROS1, GALNT10, ZNF680, P4HA3, BICDL1, PGBD5, ACTR3, IQCN, KCNK10, FGD4, HLCS, APMAP, RSPH3, TNFRSF10B, STIMATE, ACHE,
PKP2, LPAR3, INO80B, C14orf180, TBX20, SLC12A5, PIGN, DEGS1, UBE2N, KLF12, PALS2, FIGNL1, ESAM, HOMER1, GPR137B, SPDL1, PPP1R9A, RBX1, MRPS18C, EXOSC2, GZF1, PTCH2, BIN1, CTNNA2, SLC12A6,
PCSK2, ZNF16, GAP43, CHAF1A, CC2D2A, ARHGAP19, SH3PXD2A, SYNPO2, TTF2, UQCC1, TRO, IRX3, PLEKHM1, TSR3, GRTP1, GRIN3A, GPC4, MRPL55, LDLRAD4, CALN1, CST6, CREB3L2, TMCO6, ZNF181, SMIM18,
MAPK10, ENSG00000285982, CD93, RNF228, NLK, MIA2, ADAMTS16, FBXO34, FOLR1, TCF7L1, ZMAT2, ILKAP, ARMCX3, PRXL2B, CSTF2, RNF149, ZNF638, INTS7, GLS2, ABHD14A, PIANP, TMED1, SNX11, CARMIL3, ZNF485,
MEIS1, ENSG00000273088, UST, CTBS, MRPL15, RPL31, COG7, CCDC120, ATP9A, TCERG1, SLC40A1, H2AC8, RWDD2A, PPARGC1B, CEP128, C1QL3, DEPDC1, REPS2, UNC50, MRPS9, HIRIP3, RPH3A, XRCC2, ARHGAP11A-SCG5, GABBR1,
GOLGA8H, RIC8B, NEK2, CPA2, ACY1, H2BC9, RIOX1, ATXN10, MFN1, ENPP5, CZIB, PRMT2, CDIP1, CDH2, B3GAT3, NSMCE2, H2BC15, NDFIP2, FGD3, RNASEH2A, TGFBI, EVI2A, SLC35B1, ADAMTS15, CRYZL1,
ENSG00000282034, HLF, ZNF385B, NANOS1, NGF, NPHP3, HNRNPCL2, PSMC1, H4C6, API5, PRKG2, POMT2, TMEM222, C4A, BBS5, HCN2, TUBG2, NEMP2, YIPF2, MAN2C1, PFKFB3, NOVA1, NDUFB6, ENSG00000285218, HSCB,
TMEM143, CXCL12, NARS2, COX7A2, SLC25A4, IHH, ENSG00000288637, IDS, ALDH18A1, CABLES1, RNF170, EML6, MCF2L, TTC12, NAMPT, CDK2AP1, GREM2, ENSG00000261832, RNF182, SMARCAL1, SCRG1, COL8A1, RAD51D, NFATC3, SLC16A4,
RNF180, NOG, ALDH8A1, SLC30A3, RNF145, VAV2, TMEM201, WWOX, SOX13, IKZF2, OGFRL1, PLEKHG4B, MBD4, EDEM1, PRKD2, FYCO1, IRAK2, FAM193A, ENSG00000287725, SLC4A8, CHDH, RIPK2, QPCTL, SORBS2, INO80B-WBP1,
PPL, GPSM3, SGCB, CST3, BLTP3B, S100A5, TBC1D22A, DOP1A, TTBK1, RIPOR3, ZFP82, TMT1B, WASHC2C, CDH7, TFF2, ARHGAP20, VPS13A, SNX17, MNS1, GNPTAB, RAB11FIP4, PMPCB, FOXC1, SEZ6L, METTL25B,
NPHP3-ACAD11, MMRN1, TTC8, GNL3L, GSG1L, PSMB9, AFF3, SLC25A28, ROCK2, HAPLN4, MCAT, SCN5A, HSD17B7, B4GALNT1, ZDHHC22, MST1R, FAM43B, STC1, IFIH1, ATP5PO, SYNE3, AMBP, DERPC, ELK1, CNRIP1,
ZNF704, ERC2, ANP32B, GPX7, SERTAD4, COG2, CASKIN1, ENSG00000260537, DOP1B, RFC3, NR4A3, WAS, ETS2, MRPL1, SAXO6, SERPINB9, MMP17, PLPPR1, TTC7B, LRRFIP1, VPS54, SNX5, ITSN2, USP4, CENPN,
GP1BB, MAK16, GLG1, TMEM107, THOP1, TSLIG3C, AGPAT2, CEP68, SYNE4, RGPD2, MAGEE1, ST6GALNAC6-1, NLN, ATL3, ENSG00000285130, PPFIBP1, KIF5C, APLP1, USP32, LPP, MAP3K12, AASDHPPT, HECW1, UNC45A, DXO,
CADM3, WASF3, GPHRB, IFITM10, KALRN, EIF4E3, CBR4, LHFPL2, NAA35, NUDT4, PSMD14, RPAP3, NDP, ICAM5, GGT5, NID2, P2RX7, PBLD, PIK3R3, TOX4, KRT1, ABCA9, PRR11, TMEM130, OAF,
PI4K2A, KCNC2, GPR26, FAM124A, TRABD2A, MLEC, TM7SF2, EEF2K, ZNF296, TENM1, BLOC1S5-TXNDC5, PEX3, PRSS36, HP1BP3, TYW5, AGAP3, ZNF721, PLSCR3, PALS1, BHLHE40, CENATAC, REG3G, ZBTB1, NME7, XBP1,
PIK3C3, ENTPD6, PDE1C, INTS6L, FBN3, MINAR1, GRIN1, STRA6, NLGN1, CCDC85A, HECTD2, AGA, CNR1, H2AC14, HADHA, MTUS1, FKTN, EDNRB, ANKHD1, PCDH20, NBL1, DDX50, ENSG00000285253, LACC1, KIAA0319,
ROR1, H2BC12, APOD, GATA4, CX3CL1, DNAJC5B, RAD23A, CACNA1E, FBXO25, SLC2A13, ITGA4, HSPA14, CRCP, H6PD, PPP1R21, SLC12A4, PUS7L, NCOA6, MCM10, ADAP1, TPR, VRK3, GGA1, SEC24B, LANCL3,
PPT2-EGFL8, YEATS4, CSRP1, CLIP4, THOC6, NEURL1, STX18, PHF20L1, EGFL6, CHCHD2, SMC5, ASB13, CDH13, CASZ1, MICU1, MMRN2, UGDH, HIKESHI, H2AX, SGK3, PLIN2, ARHGEF40, RPIA, UTRN, B4GALT7,
GHR, CAVIN2, TNR, STAU2, CRACD, SEMA3F, H2BC17, CTNNBIP1, HGSNAT, VANGL1, PIK3CA, TSPAN2, SYNM, GRIA2, RWDD2B, SLC44A3, ENG, ANGPTL2, DNAJC17, COL5A2, EPHB6, LEMD2, SV2B, TUBA4A, HCCS,
HSP90B1, KIAA1191, PTPRZ1, CDK14, NFKBIZ, ADARB1, XPNPEP1, RARB, IL33R, IFT88, ATAD1, ARHGAP28, LSM8, SPEF2, ADGRD1, DKK3, ENSG00000259171, RPS23, HERC6, LMF2, UGGT2, PELI1, FAM219B, HDAC9, ETFBKMT,
CNOT9, USP1, RALBP1, TMEM33, RPP25L, PPM1H, SLC38A3, NBEAL2, GJD2, PROX1, SMIM43, PYCR2, LEAP2, SIDT2, TBC1D19, ADGRF5, TRPM5, KIF20B, MTFR1, POLGARF, ITSN1, MRPL42, PIP4K2B, SLC16A7, TIE1,
MIS18BP1, CCDC71, VIPAS39, ANKRD65, PDXP, CIAPIN1, ENSG00000285901, TSPAN8, MATN1, CLSTN2, AGBL5, BAMBI, ARHGAP42, CLTCL1, MTMR1, NRK, SNAI1, DSC2, SALL4, ABCD3, SOD1, SPRY3, MAL2, TOGARAM1, STK36,
CIB1, ENSG00000285505, SLC10A4, CD14, GABRA2, KMT5B, RAB33A, CHCHD7, SLC2A8, AGPAT4, ACSL6, LRIG1, PPHLN1, TRAF1, SPATA20, MTURN, TNKS2, DUSP3, RFTN1, THAP12, ANO4, PACSIN1, ARNT2, LY6H, DOK3,
DIS3L, BIVM-ERCC5, TIGD5, HECA, MAML1, RPRM, DUSP18, NSL1, RALY, ENSG00000270149, ADAM17, VGLL4, VPS45, USP3, SYT13, WDR35, PAIP2, UBASH3B, MPPE1, CSTPP1, INAFM2, DDX18, SCML1, CUL5, TECPR1,
ZNF862, SMC1B, BGN, IGIP, ALDOA, LUM, SIKE1, SCNN1A, TKFC, SAP18, TRPC4, TOLLIP, DDX59, ETV5, MFNG, KIF11, RCBTB2, USP47, ABT1, HPCAL4, PKD1L1, CAMKV, USP28, AMER2, GTF2H2C,
TET1, KIF20A, MBOAT2, FIG4, PRAF2, ABLIM1, ENSG00000267261, ZNF778, GPR137, YPEL2, MAP9, ATP8A1, INVS, BHLHE41, CDK16, RNF13, ZC2HC1A, SYP, MYH7B, GSN, ENSG00000288894, COL1A2, NLRP3, ASCL1, ZNF789,
CXXC1, ABI1, SNX27, HROB, ELAC1, MRI1, TSPAN17, FAM13B, ESS2, ABHD13, NLGN4X, A1CF, GTF2B, ARHGEF17, NRXN3, PRRT4, XYLB, ZNF780B, BBS2, TSEN2, CES1, DACH1, ENSG00000285589, LNPK, PRSS23,
SDSL, VAMP5, ZBTB18, RBM26, ENSG00000260371, OTUB1, SLC37A1, ANKRD33B, SREK1IP1, LDLRAD3, RNF40, NEGR1, POMT1, KIAA0586, KLHL24, RSL1D1, ZNF699, MRPL52, TRPM4, HAUS6, PCDH18, NXPH4, PCDHGB6, FBXO22, GPR146,
VPS11, KIAA0232, LRRC2, H3C4, TMEM62, DENND5A, CCDC22, SLC25A41, IFT172, GABRG3, JAZF1, SPRED2, KIAA1958, CHMP5, DBR1, PCBD1, PRP4K, GAK, SHTN1, MED22, PSMC5, COBL, HMGN3, MPI, TCAF1,
TIPIN, ELP5, DEAF1, ZNF141, BIVM, LENG1, PDCD2, ENSG00000272410, MED20, TRIM59-IFT80, EFR3B, MANEAL, DDA1, NUP210L, NACC2, ZNF251, MET, CD81, PABPC3, B9D2, ENSG00000273734, RHPN1, ELAVL3, PRICKLE3, SYK,
NAAA, C14orf132, KLF2, MRPL36, AK5, DPYSL4, ZNF664, DDX6, CNTN1, KLC4, KSR2, THAP7, ADGRV1, SAMD12, MKKS, TLCD5, C19orf12, FAM219A, VPS37A, ATP6V1G1, MSH3, KIAA0408, STON2, CDC45, CCNY,
DCX, DCAF16, SLX9, CRHR1, VWA8, PPT2, HIPK4, DHX29, RNF208, RYR2, ENSG00000288725, LRP6, H1-3, GYG1, PLEKHA8, FOXQ1, SYTL2, YEATS2, RAP2A, SLC7A3, KCNG1, BSDC1, GJB6, BORCS6, TMEM35A,
AP5M1, AHI1, ZNF280B, TSHZ1, SMCHD1, STAT1, H3-5, DNAJC7, ZNF654, PLBD1, NACAD, IFT70A, MAPKBP1, PLXNA3, CACNA1H, CYP2R1, MCM3, CENPK, ACO2, AP3S1, RALGPS2, ENSG00000124593, WNT5A, REEP1, PTPN6,
TMEM132D, PCED1B, ZDHHC13, ETFB, IGSF9, CNTN3, PEX39, ADRA2A, PLIN5, ADGRF1, TPTEP2-CSNK1E, KRT7, PRPF38B, LAGE3, KIAA1328, KIAA0513, ESRRB, SPG11, GANC, SERGEF, LAMB1, JUN, RNF113A, RNASE4, CALY,
GPR39, MED23, SHPRH, KCNS1, ENSG00000277971, NRG2, ZC3HAV1L, UBP1, CAPN15, RABL6, MACROD1, TRAPPC2B, SNX10, RUNX2, PRDX1, SERPINI1, SLC4A4, PKNOX1, IRX4, ANKRD42, ENSG00000288564, TMEM254, KYAT3, CD163L1, ENSG00000286001,
MTHFD1, DNAJC6, MIMS1, KCND1, ENSG00000259132, TMPO, CLN5, SEC63, TIMM17B, MARF1, PRDM16, CCNA2, NEDD1, SOS2, NDUFV2, ALPK2, GTF2F2, PLXNB1, PTDSS1, PLEKHA6, ATG2B, LTB4R2, PTPRO, CPEB1, PEX2,
SENP1, AK6, H4C9, GRM7, FAT4, EPHA5, PRPF3, NT5DC3, NKTR, DNAAF19, KIAA1217, MEF2C, SLC4A3, IFT46, CADPS, DOLK, YPEL1, FBLN2, SETD6, PROM2, SHANK2, AK1, CLEC9A, PITPNC1, KCTD16,
CNTN5, CREB3L1, RBBP9, C1orf198, STX17, HEPACAM, KLHL1, HLTF, OR1J2, RLIM, MAP1A, ST8SIA2, IFT38, FXN, PDZD7, LINGO3, MYLK, ERH, ZNF865, ABTB3, FCGBP, FOLR2, SOS1, ACAP2, BCL11B,
FEZF2, TMEM144, ZFTA, RNF152, WDR89, DNAJC2, CCDC61, CPS1, TCEA1, RING1, SSX2IP, SAMM50, ARHGAP17, SYT9, CEP126, BCLAF1, DOCK9, PTCD2, FMN1, POLE4, ZNF676, RBM14-RBM4, NXT2, MN1, TRAPPC13,
TBC1D22B, CHURC1-FNTB, RASAL2, CLTB, FAHD2A, RCOR3, RIMS4, LRRC24, HSPA1L, ST3GAL6, MYL6B, MTA3, CEP112, ENSG00000258529, LMO7, SNW1, SATB1, ID4, D2HGDH, RPS16, HLA-DPB1, MOBP, FAM107A, NPM3, CCN2,
CCDC159, ACTR3B, KCNC1, BIRC3, TRIM8, DENND10, LCP2, ENSG00000288550, PHAF1, SHARPIN, SMAGP, TCOF1, RALGAPA2, NBN, PECAM1, H2BC11, SNAPC3, MICOS10-NBL1, PYGO1, TOMM6, FIGNL2, ZC3H3, DGLUCY, RASSF1, STIL,
ABCA8, PLEKHH3, ST3GAL5, SYNE1, COL6A3, HEXIM1, ZNF572, KCNT1, EPHB1, ZNF8, NUP85, FAM167B, DMRTA2, CARF, LOC128031836, ATP2B3, ST18, PHACTR1, PFKP, LNX2, SORBS1, CDR2L, LONRF2, AGPS, CTIF,
NAGA, MAT1A, CPSF2, EIF3J, EXOC6, SPATC1L, EEF1AKMT2, COG4, CERK, ACVR1C, ARPC4, GALNT4, ADGRA1, HPS3, MAGI1, RETREG1, CSRNP2, ARX, GRIK3, STX12, TSPAN7, MAD2L2, FZR1, SSR4, SIX1,
CAP1, C1QL4, FBXO9, HIVEP3, IL6, MORN4, CEP89, TMEM161A, PMEPA1, APBB3, LMO3, DOCK3, LANCL2, H2AC18, KDR, APBB2, S100A1, ARHGAP9, ADCK1, MEGF10, ENSG00000261915, NAP1L2, ZHX2, KLHL36, ARPC4-TTLL3,
ZNF35, GTF2H4, CHADL, CTTN, NKAIN2, CARNMT1, COLGALT2, LMX1B, S100A14, MICAL3, SLC4A1AP, NOP16, TMEM181, BAZ1A, RCCD1, ABCA5, FBXW5, ALB, STON1, ESR1, LINGO2, DNLZ, INPP4A, ITGA6, KCTD15,
RNF141, RLF, NOL4, PDE1A, CRISPLD2, RNF216, FGGY, CHRM1, VAPA, HNRNPC, CHGB, PTPRR, C1QC, FOXN2, CADM4, RAI14, GPRIN1, CD37, DZIP1, AKR1B1, DSCAML1, ZNF385D, RAD1, OLIG2, DUOX2,
COCH, EXOC6B, PKP4, PPFIA2, MIF, ATF6B, CHST9, MT1M, FUBP3, NAPB, MLPH, AHCTF1, RGS17, GPRASP3, RAB17, FAM114A1, CHORDC1, CNPY3, DNAJC3, STX7, LAMA3, TGFBR3, MYEF2, TMEM198, PRDX6,
CALD1, NTAN1, OPHN1, MITF, SNX21, ENSG00000283208, CNNM1, PRELP, EMC2, SEMA3D, NPHP4, NDUFB10, VHL, PTPRQ, KDM5B, RGS12, INTS10, TM9SF1, HIGD2A, SYS1-DBNDD2, TSC22D3, TSHR, PCSK1N, TPPP3, BTG1,
PIGK, F2RL3, ENSG00000249240, ENSG00000259371, IGFBP4, STXBP1, KIF13B, ENO2, TMX1, C17orf113, NEK9, GLUL, GPAT3, CEP162, CDS1, ASL, ASB14, LRRN4, PTRHD1, ZSCAN10, SDHAF1, COPS2, REPS1, SLITRK5, BLMH,
CHRAC1, GEM, ENSG00000256514, INPP5A, ATP2A3, ZFHX2, NRIP2, PAK5, FAM162A, TOPBP1, GRIA1, PHYHIP, SCCPDH, TRIP13, WDR73, PAK1, SHROOM2, DUSP1, JUND, SCG5, HDHD2, LRRC3B, PRLR, SVOP, PRDM12,
RSPO2, ENSG00000281883, LNX1, PRDM8, MTMR10, RPS19, VPS33B, IRGQ, RPL12, DENND6B, TBC1D12, EML5, COMT, SCUBE3, PLCH1, SSBP3, GAS1, FRMPD3, TRIM56, POLA1, TDRD1, TJAP1, CILK1, ANXA1, CEP135,
DENND4A, MMP25, STAT4, SPOCK3, TMEM50B, FYN, CTSS, TPI1, PACRGL, SAYSD1, CACHD1, MID1, LRRC14, UBL3, FASTKD1, NEMF, C9orf78, RPF2, CSRNP3, AK4, TOX3, PSMD1, FMNL3, SLC7A8, ADGRL3,
SETDB2, CEMIP, POLQ, IGFBP1, SOBP, SEMA5A, ZNF416, MVP, CDYL2, ENSG00000273167, ANGEL2, PCDHGB5, PTAFR, ABHD18, ENSG00000256861, RENBP, DFFB, ENSG00000272822, ZNF320, CUL3, DDX42, H2BC6, SNCB, NTRK2, TRIM45,
SPARC, UNC45B, PRKAA2, ASAP1, PMVK, FRAT2, CORO1C, TARBP1, WDR46, ZNF512B, NVL, DYNC1I2, ARHGAP26, GSKIP, MAP3K15, HACL1, ENSG00000285542, MMP2, GSPT1, NCBP1, SMU1, ENSG00000268400, CHIC2, ENSG00000289791, DDX19A,
CLDN23, SDF2L1, ASB6, BID, ENSG00000285827, MRPL28, DHRS4L2, SLC6A15, HDAC6, ICAM1, KRT17, ETAA1, ADAMTS14, WIF1, ENSG00000256206, ZNF483, PTGDR2, LIMCH1, ZMYM6, GPR135, IFT54, SLC12A2, BCAS1, DLG4, PPP4R4,
STAC2, PCDHGB1, LMBRD1, ATP6V1F, HMMR, KCNK2, ENSG00000285655, SEC14L2, PRMT5, ZWILCH, ESRRG, SLC46A3, MYH7, TMEM200C, AP1B1, HCRTR2, MRNIP, TSPYL1, STK25, UHRF2, CSNK1G1, SLC38A6, IQCJ-SCHIP1, INTS5, NR2C2AP,
USH1C, TRA2B, PITPNA, FGFR2, LOXL3, STARD4, GPR158, CORO1B, PRKAR1B, LTN1, EPHA3, FRMD6, LOC128071544, SPN, TGS1, TFAP2E, ACAA2, ZNF41, POLG, ENSG00000288636, BMPR2, PHLPP1, GJB1, VMP1, DUS4L-BCAP29,
UBA2, CCPG1, PIK3IP1, PASK, SEMA4C, NFAT5, ABAT, CHM, HRH4, RPA3, CCDC68, FNTB, WNT9A, ELP6, SH3GLB2, RGS4, MYRIP, IFI6, HHIP, CTHRC1, OPRL1, SLC8A2, SETD2, WSCD1, RCN1,
TMEM126A, SART3, MRPS21, TMEM255B, LRSAM1, PARVA, RXRA, STAM, NECAP2, PEX14, ZNF25, CGN, FOXA2, SPTLC2, KLHL7, ARPIN-AP3S2, ADA2, NPB, CAPRIN2, SLC13A3, PRKCI, YJEFN3, WDR41, BORA, UBOX5,
LPIN2, VWF, SELENOO, CACNA1B, EPHX4, ATP5MGL, MERTK, ERGIC2, C11orf91, PTPRG, PSMC3, YBX1, ALDH1L1, ZBTB24, IDH3G, KNTC1, TBC1D2, TUG1, ENSG00000258790, FOXJ2, LYPD6B, ENSG00000290318, MICAL2, NET1, TMTC3,
HIGD1A, GRM5, MTM1, MINDY3, EML3, MOCOS, LURAP1, AHCYL1, NCR3LG1, RGMA, SCFD2, TBC1D1, SIGLEC15, OXTR, EIF1, SPOP, GARNL3, NEK8, ENSG00000249319, PATL1, SLC37A3, GRAMD2A, ESD, TMEM98, IFITM1,
ENSG00000285947, ARHGEF28, KCNQ3, KDM1B, PC, MDFIC, USP36, ARRDC2, CASD1, HNRNPA1L2, SLITRK4, LRRTM3, TOR1B, RORB, LOXL4, EIF4E, PRRC2B, ASPRV1, VPS36, UBQLN2, VEGFC, LDB3, DEDD2, TXNL1, TLN2,
ATRNL1, FSD1L, CDH5, SLC1A4, CCL7, CCDC18, SGMS1, HADHB, SORL1, BUD31, RAB6D, IGFBP5, UBTD1, SLC38A12, ENSG00000268361, ERICH1, SCARF2, ARHGAP39, TDRD3, ZCCHC24, TKTL1, ZCCHC12, TMEM126B, PHLDA2, NDUFA8,
GALNT14, PRICKLE1, CERS6, ATP5MF-PTCD1, TGFA, SSH3, EFEMP2, ACTR2, SOX9, ZNF283, SFT2D1, ADAMTS9, MME, TSPAN9, RBFA, C18orf32, ZFP14, ANKZF1, MYBPC1, FADS2, BPIFB2, BRINP2, INTS14, IKZF5, ECHS1,
UBE2J1, GUCY1A2, UQCR11, ATP8A2, TIGD6, NDUFA5, USP7, BEND3, ZFAND2A, GPM6B, PRR13, NDRG2, PLXDC2, GPR17, ATXN7, ACTRT3, ACRBP, CNTNAP2, KCNA4, CDK3, SLC9A3, UACA, ACVRL1, MMS22L, DGKH,
NWD2, H2BC26, PLEKHA2, SANBR, IPMK, TAMM41, ENSG00000288591, AFF1, KCNAB2, PLD5, ITGAV, TRPV4, WDR54, CALCOCO2, PRNP, CTSO, C6, OCLN, ELFN1, F8A1, TMTC4, ABCD4, FARSB, SQLE, CYBRD1,
ENOSF1, CNDP1, EME1, RTL5, TBCC, URI1, PUS1, ENSG00000282218, WASHC2A, PCCA, CKLF-CMTM1, POLE3, ZNF70, CARNS1, NR6A1, GTF2I, KIAA1549L, PSMA2, USP40, KIF1B, PTGES, SHISAL2B, P2RX5, ARHGAP11A, AKT1

microRNA: hsa-miR-15b-5p
